microRNA set: regulation of smooth muscle contraction (GO:0006940)
Species: Mus musculus
Database: miEAA, GO Annotations mature

microRNAs (2):
- mmu-miR-145a-5p
- mmu-miR-143-3p
